Organism: Mus musculus
Source: miEAA, miRWalk GO mature

microRNAs (48):
- mmu-let-7b-5p
- mmu-let-7c-5p
- mmu-miR-106b-5p
- mmu-miR-122-5p
- mmu-miR-124-3p
- mmu-miR-128-3p
- mmu-miR-130a-3p
- mmu-mir-132
- mmu-miR-132-3p
- mmu-miR-136-5p
- mmu-miR-140-5p
- mmu-miR-146a-5p
- mmu-miR-150-5p
- mmu-miR-155-5p
- mmu-miR-15a-5p
- mmu-miR-16-5p
- mmu-miR-17-5p
- mmu-miR-181a-5p
- mmu-miR-18a-5p
- mmu-miR-190a-5p
- mmu-miR-19b-3p
- mmu-miR-1a-3p
- mmu-miR-200a-3p
- mmu-miR-20a-5p
- mmu-miR-20b-5p
- mmu-miR-219a-5p
- mmu-miR-21a-5p
- mmu-miR-223-3p
- mmu-miR-23b-3p
- mmu-miR-24-3p
- mmu-miR-26a-5p
- mmu-miR-297a-5p
- mmu-miR-301b-3p
- mmu-miR-30e-5p
- mmu-miR-31-5p
- mmu-miR-324-3p
- mmu-miR-340-5p
- mmu-miR-34a-5p
- mmu-miR-34b-5p
- mmu-miR-362-5p
- mmu-miR-425-5p
- mmu-miR-455-3p
- mmu-miR-503-5p
- mmu-miR-541-5p
- mmu-miR-758-3p
- mmu-miR-7b-5p
- mmu-miR-9-5p
- mmu-miR-93-5p

microRNA set: GO0030324 lung development
